PC(18:4(6Z,9Z,12Z,15Z)/20:3(5Z,8Z,11Z))
Homo sapiens, Harmonizome dataset HMDB Metabolites of Enzymes

Link: http://www.hmdb.ca/metabolites/HMDB08244
Set type: metabolite
Association: protein-metabolite associations by manual literature curation
Measurement: association by literature curation

Genes (77):
- ATP10A (ATPase phospholipid transporting 10A (putative))
- PLA2G4C (phospholipase A2 group IVC)
- PLA2G4A (phospholipase A2 group IVA)
- PCYT1B (phosphate cytidylyltransferase 1B, choline)
- PLD2 (phospholipase D2)
- ATP10D (ATPase phospholipid transporting 10D (putative))
- PLA2G10 (phospholipase A2 group X)
- ATP8A2 (ATPase phospholipid transporting 8A2)
- LPCAT2 (lysophosphatidylcholine acyltransferase 2)
- LYPLA2 (lysophospholipase 2)
- ATP8A1 (ATPase phospholipid transporting 8A1)
- PLCD3 (phospholipase C delta 3)
- MOGAT2 (monoacylglycerol O-acyltransferase 2)
- ATP8B4 (ATPase phospholipid transporting 8B4 (putative))
- PITPNM2 (phosphatidylinositol transfer protein membrane associated 2)
- PLD1 (phospholipase D1)
- ARFGAP1 (ARF GTPase activating protein 1)
- PLSCR2 (phospholipid scramblase 2)
- ABCB4 (ATP binding cassette subfamily B member 4)
- PLA2G4B (phospholipase A2 group IVB)
- LCAT (lecithin-cholesterol acyltransferase)
- PLA2G4F (phospholipase A2 group IVF)
- BDH1 (3-hydroxybutyrate dehydrogenase 1)
- PLD6 (phospholipase D family member 6)
- PLA2G2A (phospholipase A2 group IIA)
- PLA2G2E (phospholipase A2 group IIE)
- LRAT (lecithin retinol acyltransferase)
- CHPT1 (choline phosphotransferase 1)
- PEBP4 (phosphatidylethanolamine binding protein 4)
- PTDSS1 (phosphatidylserine synthase 1)
- PLA2G6 (phospholipase A2 group VI)
- ATP11C (ATPase phospholipid transporting 11C (ATP11C blood group))
- LPCAT3 (lysophosphatidylcholine acyltransferase 3)
- SGMS1 (sphingomyelin synthase 1)
- PLA2G2F (phospholipase A2 group IIF)
- PITPNB (phosphatidylinositol transfer protein beta)
- PLB1 (phospholipase B1)
- PLSCR3 (phospholipid scramblase 3)
- PLSCR1 (phospholipid scramblase 1)
- ATP11A (ATPase phospholipid transporting 11A)
- PLTP (phospholipid transfer protein)
- PCYT1A (phosphate cytidylyltransferase 1A, choline)
- PLA2G3 (phospholipase A2 group III)
- PLA2G12B (phospholipase A2 group XIIB)
- PLA2G12A (phospholipase A2 group XIIA)
- SGMS2 (sphingomyelin synthase 2)
- PLSCR4 (phospholipid scramblase 4)
- ATP8B3 (ATPase phospholipid transporting 8B3)
- PLA2G4E (phospholipase A2 group IVE)
- CLC (Charcot-Leyden crystal galectin)
- PCTP (phosphatidylcholine transfer protein)
- PNPLA6 (patatin like domain 6, lysophospholipase)
- PEMT (phosphatidylethanolamine N-methyltransferase)
- PLA2G2D (phospholipase A2 group IID)
- SCGB1A1 (secretoglobin family 1A member 1)
- PLA2G4D (phospholipase A2 group IVD)
- LPCAT1 (lysophosphatidylcholine acyltransferase 1)
- ATP9A (ATPase phospholipid transporting 9A)
- LYPLA1 (lysophospholipase 1)
- PITPNM1 (phosphatidylinositol transfer protein membrane associated 1)
- PLA2G5 (phospholipase A2 group V)
- ATP8B2 (ATPase phospholipid transporting 8B2)
- PITPNA (phosphatidylinositol transfer protein alpha)
- PLD3 (phospholipase D family member 3)
- CEPT1 (choline/ethanolamine phosphotransferase 1)
- PLA2G15 (phospholipase A2 group XV)
- PLA2G2C (phospholipase A2 group IIC)
- CHKA (choline kinase alpha)
- ATP10B (ATPase phospholipid transporting 10B (putative))
- PLA2G1B (phospholipase A2 group IB)
- APOA5 (apolipoprotein A5)
- PITPNM3 (PITPNM family member 3)
- PEBP1 (phosphatidylethanolamine binding protein 1)
- PLD4 (phospholipase D family member 4)
- PLSCR5 (phospholipid scramblase family member 5)
- ATP11B (ATPase phospholipid transporting 11B (putative))
- ATP8B1 (ATPase phospholipid transporting 8B1)
